Organism: Mus musculus
Source: Rat Genome Database disease ontology annotations
Evidence codes: IAGP association of genotype and phenotype; ISO sequence orthology

Genes annotated directly (1):
- Cerkl (ceramide kinase-like): IAGP from MouseDO; ISO from CTD; ISO from OMIM; 1 more

Disease: retinitis pigmentosa 26
A retinitis pigmentosa that has material basis in mutation in the CERKL gene on chromosome 2q31.
Identifier: DOID:0110368
Synonyms: CERKL-RELATED DISORDER; CERKL-RELATED DISORDERS; RETINITIS PIGMENTOSA TYPE 26; RP26
Parent terms: is a autosomal recessive disease; is a retinitis pigmentosa
